Organism: Mus musculus
Source: miEAA, miRWalk GO mature

microRNAs (32):
- mmu-miR-34a-5p
- mmu-miR-132-3p
- mmu-miR-200c-3p
- mmu-miR-26b-5p
- mmu-miR-34b-5p
- mmu-miR-122-5p
- mmu-miR-141-3p
- mmu-miR-200a-3p
- mmu-miR-15a-5p
- mmu-miR-200b-3p
- mmu-miR-24-3p
- mmu-miR-16-5p
- mmu-miR-301b-3p
- mmu-miR-124-3p
- mmu-miR-136-5p
- mmu-miR-27b-3p
- mmu-miR-192-5p
- mmu-miR-149-5p
- mmu-miR-17-5p
- mmu-miR-23b-3p
- mmu-miR-429-3p
- mmu-miR-7b-5p
- mmu-miR-140-5p
- mmu-miR-324-3p
- mmu-miR-26a-5p
- mmu-miR-362-5p
- mmu-let-7b-5p
- mmu-miR-215-5p
- mmu-mir-132
- mmu-miR-19b-3p
- mmu-miR-181a-5p
- mmu-miR-9-5p

microRNA set: GO0001756 somitogenesis
